GO term: muscle cell apoptotic process
Species: Rattus norvegicus
Database: Gene Ontology annotations
Description: A form of programmed cell death induced by external or internal signals that trigger the activity of proteolytic caspases, whose actions dismantle a muscle cell and result in its death. A muscle cell is a mature contractile cell, commonly known as a myocyte, that forms one of three kinds of muscle.
Identifier: GO:0010657
Parent terms: is a apoptotic process
Child terms with annotated genes: striated muscle cell apoptotic process (12); smooth muscle cell apoptotic process (2)
Aspect: biological process
Evidence codes: IEA electronic annotation; ISO sequence orthology

Genes annotated directly (2):
- Col6a1 (collagen type VI alpha 1 chain): acts upstream of or within, ISO
- Dmpk (DM1 protein kinase): involved in, IEA; ISO

Further genes annotated to more specific terms (14):
Apaf1 Bnip3 Ctf1 Dynlt1 Gnb1 Gngt1 Hsp90aa1 Map2k4 Mir208a Nol3 Nrg1 Prnp Rps6ka2 Sirt1
